Organism: Mus musculus
Source: MSigDB 2026.2.Mm, Mammalian Phenotype Ontology

Members (31):
- 4933434E20Rik
- Actn4 (actinin alpha 4)
- Atg16l1 (autophagy related 16 like 1)
- Auts2 (autism susceptibility candidate 2)
- B9d2 (B9 protein domain 2)
- Brd2 (bromodomain containing 2)
- Capza2 (capping actin protein of muscle Z-line subunit alpha 2)
- Cfap53 (cilia and flagella associated protein 53)
- Cir1
- Crim1 (cysteine rich transmembrane BMP regulator 1)
- D930028M14Rik (RIKEN cDNA D930028M14 gene)
- Dhx35 (DEAH-box helicase 35)
- Flvcr2 (feline leukemia virus subgroup C cellular receptor 2)
- Fut8 (fucosyltransferase 8)
- Gm5544 (predicted gene 5544)
- H13 (histocompatibility 13)
- Hmgxb3 (HMG box domain containing 3)
- Morc2a (microrchidia 2A)
- Nsun2 (NOL1/NOP2/Sun domain family member 2)
- Polb (polymerase (DNA directed), beta)
- Prmt7 (protein arginine N-methyltransferase 7)
- Prrc2b (proline-rich coiled-coil 2B)
- Psph (phosphoserine phosphatase)
- Rpgrip1l (Rpgrip1-like)
- Setd5 (SET domain containing 5)
- Sh3pxd2a (SH3 and PX domains 2A)
- Slc20a2 (solute carrier family 20, member 2)
- Smg9 (SMG9 nonsense mediated mRNA decay factor)
- Ssr2 (signal sequence receptor, beta)
- Xpnpep1 (X-prolyl aminopeptidase (aminopeptidase P) 1, soluble)
- Zmynd11 (zinc finger, MYND domain containing 11)

Set: MP_ABNORMAL_HYPOGLOSSAL_NERVE_TOPOLOGY
abnormal position of the hypoglossal nerve
Exact source: MP:0013836
